mammary gland fat development (GO:0060611)
Mus musculus, miEAA, GO Annotations indirect mature

microRNAs (9):
mmu-miR-30e-5p, mmu-miR-30c-5p, mmu-miR-30a-5p, mmu-miR-129-5p, mmu-miR-30d-5p, mmu-miR-30b-5p, mmu-miR-384-5p, mmu-miR-3108-5p, mmu-miR-504-5p
